# terpenoid transport

Organism: Arabidopsis thaliana
Source: Gene Ontology annotations
Aspect: biological process
Evidence codes: IDA direct assay

The directed movement of terpenoids into, out of or within a cell, or between cells, by means of some agent such as a transporter or pore. Terpenoids are a class of compounds characterized by an isoprenoid chemical structure and include derivatives with various functional groups.

Genes annotated directly (1):
- ABCG40 (pleiotropic drug resistance 12): acts upstream of or within, IDA PMID:20133880

Further genes annotated to more specific terms (7):
ABCG31 ABCG25 AT5G52050 ABCG30 SWEET14 SWEET13 NRT1:2

Identifier: GO:0046865
Parent terms: is a isoprenoid transport
Child terms with annotated genes: abscisic acid transport (6); gibberellic acid transmembrane transport (2)
